Organism: Sus scrofa
Source: Gene Ontology annotations
Aspect: biological process
Evidence codes: IBA biological aspect of ancestor; IEA electronic annotation

Genes annotated directly (2):
- PEG10 (paternally expressed 10): involved in, IBA
- A0A5G2RK49: involved in, IBA

Genes annotated directly: involved in, IEA (8):
- NODAL (nodal growth differentiation factor)
- LEP (leptin)
- E2F8 (E2F transcription factor 8)
- CITED1 (Cbp/p300 interacting transactivator with Glu/Asp rich carboxy-terminal domain 1)
- BIRC6 (baculoviral IAP repeat containing 6)
- CUL7 (cullin 7)
- PLAC1
- E2F7 (E2F transcription factor 7)

Further genes annotated to more specific terms (19):
- BMP7 (bone morphogenetic protein 7)
- DCAF13 (DDB1 and CUL4 associated factor 13)
- GCM1 (glial cells missing transcription factor 1)
- GGNBP2 (gametogenetin binding protein 2)
- GHRL (ghrelin and obestatin prepropeptide)
- GHSR (growth hormone secretagogue receptor)
- HES1 (hes family bHLH transcription factor 1)
- HEY2 (hes related family bHLH transcription factor with YRPW motif 2)
- IGF2 (insulin like growth factor 2)
- METTL1 (methyltransferase 1, tRNA methylguanosine)
- PARP2 (poly(ADP-ribose) polymerase 2)
- PKD1 (polycystin 1, transient receptor potential channel interacting)
- PLK4 (polo like kinase 4)
- PTN (pleiotrophin)
- TAF10 (TATA-box binding protein associated factor 10)
- TFEB (transcription factor EB)
- TMED2 (transmembrane p24 trafficking protein 2)
- TPPP3 (tubulin polymerization promoting protein family member 3)
- VDR (vitamin D receptor)

GO term: placenta development
The process whose specific outcome is the progression of the placenta over time, from its formation to the mature structure. The placenta is an organ of metabolic interchange between fetus and mother, partly of embryonic origin and partly of maternal origin.
Identifier: GO:0001890
Synonyms: placental development; placentation
Parent terms: is a animal organ development
Child terms with annotated genes: embryonic placenta development (13); maternal placenta development (9); placenta blood vessel development (4)
